Organism: Homo sapiens
Source: Harmonizome dataset GO Cellular Component Annotations 2023
Set type: cellular component
Association: gene-cellular component associations from curated gene annotations
Measurement: association by literature curation

Genes (3):
- UNC13D (unc-13 homolog D)
- ECE1 (endothelin converting enzyme 1)
- VWF (von Willebrand factor)

Set: Weibel-Palade body
A large, elongated, rod-shaped secretory granule characteristic of vascular endothelial cells that contain a number of structurally and functionally distinct proteins, of which the best characterized are von Willebrand factor (VWF) and P-selectin. Weibel-Palade bodies are formed from the trans-Golgi network in a process that depends on VWF, which is densely packed in a highly organized manner, and on coat proteins that remain associated with the granules. Upon cell stimulation, regulated exocytosis releases the contained proteins to the cell surface, where they act in the recruitment of platelets and leukocytes and in inflammatory and vasoactive responses. (Gene Ontology, GO_0033093)
Link: http://amigo.geneontology.org/amigo/term/GO:0033093
